Phenotype: Autistic behavior (part 2 of 2)
Species: Homo sapiens
Database: Human Phenotype Ontology gene annotations
Description: Persistent deficits in social interaction and communication and interaction as well as a markedly restricted repertoire of activity and interest as well as repetitive patterns of behavior.
Identifier: HP:0000729
Synonyms: ASD; Autistic behaviour; Pervasive developmental disorder
Parent terms: is a Diagnostic behavioral phenotype
Child terms with annotated genes: Autism (299)

Genes with this phenotype in their diseases, continued:
- ADGRV1: Genetic epilepsy with febrile seizure plus (ORPHA:36387, very rare)
- TCF4 (transcription factor 4): Pitt-Hopkins syndrome (ORPHA:2896, occasional)
- APC2: Sotos syndrome (ORPHA:821, occasional)
- PIGQ: Early infantile developmental and epileptic encephalopathy (ORPHA:1934, occasional)
- TMTC3: lissencephaly 8 (OMIM:617255, 2/5)
- PIGW: Hyperphosphatasia-intellectual disability syndrome (ORPHA:247262, occasional)
- GRIA2: neurodevelopmental disorder with language impairment and behavioral abnormalities (OMIM:618917, 17/22)
- MAN1B1: Rafiq syndrome (OMIM:614202, 1/5)
- TIAM1: neurodevelopmental disorder with language delay and seizures (OMIM:619908, 2/2)
- IQSEC2: intellectual developmental disorder, X-linked 1 (OMIM:309530, 3/13)
- POU3F3: snijders blok-fisher syndrome (OMIM:618604, 7/19)
- PRRT2: Genetic epilepsy with febrile seizure plus (ORPHA:36387, very rare)
- DDC: Aromatic L-amino acid decarboxylase deficiency (ORPHA:35708, occasional)
- ZSWIM6: neurodevelopmental disorder with movement abnormalities, abnormal gait, and autistic features (OMIM:617865, 5/7)
- GALNT2: congenital disorder of glycosylation, type iit (OMIM:618885, 6/7)
- UBTF: Childhood-onset motor and cognitive regression syndrome with extrapyramidal movement disorder (ORPHA:500180, occasional)
- VAMP2 (vesicle associated membrane protein 2): neurodevelopmental disorder with hypotonia and autistic features with or without hyperkinetic movements (OMIM:618760, 5/5)
- KCNC2 (potassium voltage-gated channel subfamily C member 2): developmental and epileptic encephalopathy 103 (OMIM:619913, 2/8)
- SETBP1: intellectual developmental disorder, autosomal dominant 29 (OMIM:616078, 4/34)
- CNTNAP2: cortical dysplasia-focal epilepsy syndrome (OMIM:610042, 19/30)
- MBD5: intellectual developmental disorder, autosomal dominant 1 (OMIM:156200, 1/2)
- POGZ: intellectual disability-microcephaly-strabismus-behavioral abnormalities syndrome (OMIM:616364, 48/65); White-Sutton syndrome (ORPHA:468678, frequent)
- ZNF462: Weiss-Kruszka Syndrome (ORPHA:502430, frequent); Weiss-Kruszka syndrome (OMIM:618619, 8/24)
- BCL11B: intellectual developmental disorder with speech delay, dysmorphic facies, and t-cell abnormalities (OMIM:618092, 4/12)
- IFNG: Tuberous sclerosis complex (ORPHA:805, frequent)
- TBC1D24: DOORS syndrome (ORPHA:79500, occasional)
- HCN1: generalized epilepsy with febrile seizures plus, type 10 (OMIM:618482, 3/19); Genetic epilepsy with febrile seizure plus (ORPHA:36387, very rare); developmental and epileptic encephalopathy, 24 (OMIM:615871, 4/6)
- NIPBL: Cornelia de Lange syndrome 1 (OMIM:122470, 9/25)
- TMEM231: Joubert syndrome with oculorenal defect (ORPHA:2318, frequent)
- SOX6: Tolchin-Le Caignec syndrome (OMIM:618971, 4/19)
- ZNF423: Joubert syndrome with oculorenal defect (ORPHA:2318, frequent)
- SIK1: Early infantile developmental and epileptic encephalopathy (ORPHA:1934, occasional)
- DMPK: Congenital-onset Steinert myotonic dystrophy (ORPHA:589821, occasional)
- CBS: Homocystinuria due to cystathionine beta-synthase deficiency (ORPHA:394, occasional)
- TAF1 (TATA-box binding protein associated factor 1): X-linked intellectual disability-global development delay-facial dysmorphism-sacral caudal remnant syndrome (ORPHA:480907, frequent); intellectual developmental disorder, X-linked, syndromic 33 (OMIM:300966, 7/10)
- SETD1A: neurodevelopmental disorder with speech impairment and dysmorphic facies (OMIM:619056, 3/14)
- UBE4A: neurodevelopmental disorder with hypotonia and gross motor and speech delay (OMIM:619639, 2/6)
- TSC1: tuberous sclerosis 1 (OMIM:191100, 4/5); Tuberous sclerosis complex (ORPHA:805, frequent)
- CLCN4: CLCN4-related X-linked intellectual disability syndrome (ORPHA:485350, occasional); intellectual disability, X-linked 49 (OMIM:300114)
- ARID2: Coffin-Siris syndrome (ORPHA:1465, occasional)
- PCYT1A: Leber congenital amaurosis (ORPHA:65, occasional)
- RHOBTB2: Early infantile developmental and epileptic encephalopathy (ORPHA:1934, occasional)
- CDH11: Teebi hypertelorism syndrome 2 (OMIM:619736, 2/19)
- CLCN3: neurodevelopmental disorder with hypotonia and brain abnormalities (OMIM:619512, 3/7); neurodevelopmental disorder with seizures and brain abnormalities (OMIM:619517, 1/2)
- SCN1A: Epilepsy with myoclonic-atonic seizures (ORPHA:1942, occasional); Lennox-Gastaut syndrome (ORPHA:2382, frequent); Genetic epilepsy with febrile seizure plus (ORPHA:36387, very rare); 1 more
- TMEM63B: developmental and epileptic encephalopathy 118 (OMIM:621250, 2/2)
- ASXL3: Bainbridge-Ropers syndrome (OMIM:615485, 10/13); Bainbridge-Ropers syndrome (ORPHA:352577, frequent)
- GRM7: Early infantile developmental and epileptic encephalopathy (ORPHA:1934, occasional)
- MEG3: Temple syndrome due to paternal 14q32.2 hypomethylation (ORPHA:254531, occasional)
- TRRAP: developmental delay with or without dysmorphic facies and autism (OMIM:618454, 6/25)
- SLC6A11: Proximal 3p25.3 microdeletion syndrome (ORPHA:435638, occasional)
- ZFPM2: 46,XY sex reversal 9 (OMIM:616067, occasional); diaphragmatic hernia 3 (OMIM:610187, 1/1)
- HECW2: neurodevelopmental disorder with hypotonia, seizures, and absent language (OMIM:617268, 2/3)
- SUPT16H (SPT16 homolog, facilitates chromatin remodeling subunit): neurodevelopmental disorder with dysmorphic facies and thin corpus callosum (OMIM:619480, 2/4)
- STXBP1: STXBP1-related developmental and epileptic encephalopathy (ORPHA:599373, occasional)
- RNU4-2: neurodevelopmental disorder with hypotonia, brain anomalies, distinctive facies, and absent language (OMIM:620851, 18/60)
- POU4F1: Non-progressive cerebellar ataxia with intellectual disability (ORPHA:314647, frequent)
- GCSH: multiple mitochondrial dysfunctions syndrome 7 (OMIM:620423, 1/1)
- KDM4B: intellectual developmental disorder, autosomal dominant 65 (OMIM:619320, 1/5)
- RERE (arginine-glutamic acid dipeptide repeats): RERE-related neurodevelopmental syndrome (ORPHA:494344, occasional); neurodevelopmental disorder with or without anomalies of the brain, eye, or heart (OMIM:616975, 10/10)
- ARX: Early infantile developmental and epileptic encephalopathy (ORPHA:1934, occasional)
- NIPA1: 15q11.2 microdeletion syndrome (ORPHA:261183, occasional)
- GRIK2 (glutamate ionotropic receptor kainate type subunit 2): neurodevelopmental disorder with impaired language and ataxia and with or without seizures (OMIM:619580, 2/11)
- MBOAT7: intellectual developmental disorder, autosomal recessive 57 (OMIM:617188, 7/16)
- SMARCA4: Coffin-Siris syndrome (ORPHA:1465, occasional)
- SBF2: Charcot-Marie-Tooth disease type 4B2 (ORPHA:99956, occasional)
- ATP9A: neurodevelopmental disorder with poor growth and behavioral abnormalities (OMIM:620242, 1/3)
- STAG2: Xq25 microduplication syndrome (ORPHA:521258, frequent)
- PTBP1: STAD syndrome (OMIM:621495, 3/5)
- HEPACAM: Macrocephaly-intellectual disability-autism syndrome (ORPHA:210548, very frequent)
- H4C11: Tessadori-van Haaften neurodevelopmental syndrome 2 (OMIM:619759, 1/1)
- H3-3A: Bryant-Li-Bhoj neurodevelopmental syndrome 1 (OMIM:619720, 2/32)
- SON: ZTTK syndrome (OMIM:617140, 3/7); ZTTK syndrome (ORPHA:500150, frequent)
- UBE3C: neurodevelopmental disorder with absent speech and movement and behavioral abnormalities (OMIM:620270, 3/3)
- ATP2B1: intellectual developmental disorder, autosomal dominant 66 (OMIM:619910, 5/10)
- ZBTB7A: macrocephaly, neurodevelopmental delay, lymphoid hyperplasia, and persistent fetal hemoglobin (OMIM:619769, 7/12)
- PCDH19: PCDH19 clustering epilepsy (ORPHA:714652, occasional); developmental and epileptic encephalopathy, 9 (OMIM:300088, 1/3); Dravet syndrome (ORPHA:33069, frequent)
- GTF3C3: neurodevelopmental disorder with dysmorphic facies, brain anomalies, and seizures (OMIM:621201, 3/14)
- SLC25A22: Early infantile developmental and epileptic encephalopathy (ORPHA:1934, occasional)
- MCTP2: Distal deletion 15q syndrome (ORPHA:1596, frequent)
- DTNA: myopathy with myalgia, increased serum creatine kinase, and with or without episodic rhabdomyolysis 2 (OMIM:620971, 2/10)
- CHKA: neurodevelopmental disorder with microcephaly, movement abnormalities, and seizures (OMIM:620023, 1/6)
- STEEP1: intellectual developmental disorder, X-linked 107 (OMIM:301013, 2/6)
- ADGRL1: developmental delay, behavioral abnormalities, and neuropsychiatric disorders (OMIM:620065, 4/9)
- PTCRA: immunodeficiency 126, susceptibility to (OMIM:620931, 1/1)
- JAM2: basal ganglia calcification, idiopathic, 8, autosomal recessive (OMIM:618824, 1/7)
- GLYCTK: D-glyceric aciduria (ORPHA:941, occasional)
- SYN1 (synapsin I): epilepsy, X-linked 1, with variable learning disabilities and behavior disorders (OMIM:300491)
- DNM1: Lennox-Gastaut syndrome (ORPHA:2382, frequent)
- ELN: Autosomal dominant cutis laxa (ORPHA:90348, very rare)
- SMARCD1: Coffin-Siris syndrome (ORPHA:1465, occasional)
- CUX2: Lennox-Gastaut syndrome (ORPHA:2382, frequent)
- EEF1A2: developmental and epileptic encephalopathy, 33 (OMIM:616409, 1/1)
- KCNH5: developmental and epileptic encephalopathy 112 (OMIM:620537, 2/2)
- ADH5: AMED syndrome, digenic (OMIM:619151, 1/7)
- DOLK: DK1-CDG (ORPHA:91131, occasional)
- CEP85L: lissencephaly 10 (OMIM:618873, 1/13)
- TRAF7: cardiac, facial, and digital anomalies with developmental delay (OMIM:618164, 6/42)
- SPTAN1: DEVELOPMENTAL DELAY WITH OR WITHOUT EPILEPSY (OMIM:620540, 2/5)
- SLF2: Atelis syndrome 1 (OMIM:620184, 1/7)
- SLITRK2: intellectual developmental disorder, X-linked 111 (OMIM:301107, 4/8)
- TMEM216: Joubert syndrome with oculorenal defect (ORPHA:2318, frequent)
- AHDC1: AHDC1-related intellectual disability - obstructive sleep apnea - mild dysmorphism syndrome (OMIM:615829, 10/15)
- TTC5: neurodevelopmental disorder with cerebral atrophy and variable facial dysmorphism (OMIM:619244, 2/11)
- LRRC7: autosomal dominant intellectual developmental disorder 77 (OMIM:621415, 4/4)
- ZMIZ1: neurodevelopmental disorder with dysmorphic facies and distal skeletal anomalies (OMIM:618659)
- AP2M1 (adaptor related protein complex 2 subunit mu 1): Epilepsy with myoclonic-atonic seizures (ORPHA:1942, occasional); intellectual developmental disorder 60 with seizures (OMIM:618587, 2/4)
- CPA6: Genetic epilepsy with febrile seizure plus (ORPHA:36387, very rare)
- MAX: polydactyly-macrocephaly syndrome (OMIM:620712, 2/2)
- INTS1: neurodevelopmental disorder with cataracts, poor growth, and dysmorphic facies (OMIM:618571, 3/5)
- ZMYM3: intellectual developmental disorder, X-linked 112 (OMIM:301111, 15/21)
- BCKDK: branched-chain keto acid dehydrogenase kinase deficiency (OMIM:614923, 20/25)
- DLG4: intellectual developmental disorder 62 (OMIM:618793, 1/3)
- USP7: Hao-Fountain syndrome due to USP7 mutation (OMIM:616863, 5/7); Hao-Fountain syndrome due to 16p13.2 microdeletion (ORPHA:500055, frequent)
- ANKRD17: Chopra-Amiel-Gordon syndrome (OMIM:619504, 8/34)
- SRCAP: developmental delay, hypotonia, musculoskeletal defects, and behavioral abnormalities (OMIM:619595, 12/29)
- CNKSR2 (connector enhancer of kinase suppressor of Ras 2): intellectual developmental disorder, X-linked, syndromic, Houge type (OMIM:301008, 1/2)
- FBXO11: intellectual developmental disorder with dysmorphic facies and behavioral abnormalities (OMIM:618089, 8/20)
- PIGL: Hyperphosphatasia-intellectual disability syndrome (ORPHA:247262, occasional)
- HDAC4: 2q37 microdeletion syndrome (OMIM:600430, 1/6)
- SETD5: intellectual disability-facial dysmorphism syndrome due to SETD5 haploinsufficiency (OMIM:615761, 5/7)
- JKAMP (JNK1/MAPK8 associated membrane protein): neurodevelopmental disorder with seizures and impaired intellectual and language development (OMIM:621533, 1/1)
- SMARCC2: Coffin-Siris syndrome (ORPHA:1465, occasional)
- ATP1A3: cerebellar ataxia-areflexia-pes cavus-optic atrophy-sensorineural hearing loss syndrome (OMIM:601338, 2/10); Cerebellar ataxia-areflexia-pes cavus-optic atrophy-sensorineural hearing loss syndrome (ORPHA:1171, occasional)
- SCN8A: developmental and epileptic encephalopathy, 13 (OMIM:614558, 1/1)
- TRIO: intellectual developmental disorder, autosomal dominant 44, with microcephaly (OMIM:617061, 2/4); Micrognathia-recurrent infections-behavioral abnormalities-mild intellectual disability syndrome (ORPHA:476126, frequent)
- RDH12: Leber congenital amaurosis (ORPHA:65, occasional)
- PLA2G6 (phospholipase A2 group VI): PLA2G6-related neurodegeneration, infantile-onset (ORPHA:35069, occasional)
- TBC1D23: pontocerebellar hypoplasia, type 11 (OMIM:617695, 2/4)
- SLC6A8: X-linked creatine transporter deficiency (ORPHA:52503, frequent)
- NR2F1: Optic atrophy-intellectual disability syndrome (ORPHA:401777, frequent)
- TAF4: intellectual developmental disorder, autosomal dominant 73 (OMIM:620450, 2/2)
- PGBD5 (piggyBac transposable element derived 5): neurodevelopmental disorder with seizures, hypotonia, and variable spasticity (OMIM:621482, 5/8)
- NAA15 (N-alpha-acetyltransferase 15, NatA auxiliary subunit): intellectual developmental disorder, autosomal dominant 50, with behavioral abnormalities (OMIM:617787, 24/27)
- POLR2A: neurodevelopmental disorder with hypotonia and variable intellectual and behavioral abnormalities (OMIM:618603, 4/14)
- CASK: Early infantile developmental and epileptic encephalopathy (ORPHA:1934, occasional); X-linked intellectual disability, Najm type (ORPHA:163937, occasional)
- PSMD12: Stankiewicz-Isidor syndrome (OMIM:617516, 3/4)
- SETD2: Luscan-Lumish syndrome (OMIM:616831)
- XPO1: 2p15p16.1 microdeletion syndrome (ORPHA:261349, frequent)
- SOX4: Coffin-Siris syndrome (ORPHA:1465, occasional)
- BAIAP2: developmental and epileptic encephalopathy 120 (OMIM:621468, 1/6)
- TRPM3: neurodevelopmental disorder with hypotonia, dysmorphic facies, and skeletal anomalies, with or without seizures (OMIM:620224, 4/6)
- SRP54: neutropenia, severe congenital, 8, autosomal dominant (OMIM:618752, 2/2)
- FBXW11: neurodevelopmental, jaw, eye, and digital syndrome (OMIM:618914, 3/6)
- YY1: Gabriele-de Vries syndrome (ORPHA:506358, occasional); Gabriele de Vries syndrome (OMIM:617557, 2/10)
- PPFIA3: PPFIA3-related neurodevelopmental disorder (OMIM:621122, 1/1)
- RORA (RAR related orphan receptor A): intellectual developmental disorder with or without epilepsy or cerebellar ataxia (OMIM:618060, 5/16)
- HERC2: developmental delay with autism spectrum disorder and gait instability (OMIM:615516, 6/7)
- PIGG: Early-onset epilepsy-intellectual disability-brain anomalies syndrome (ORPHA:488635, occasional)
- GTPBP2: Jaberi-Elahi syndrome (OMIM:617988, 5/5)
- CHD1: Intellectual disability-autism-speech apraxia-craniofacial dysmorphism syndrome (ORPHA:529965, occasional)
- IFT140: short-rib thoracic dysplasia 9 with or without polydactyly (OMIM:266920, 2/11); Leber congenital amaurosis (ORPHA:65, occasional)
- TOGARAM1: Joubert syndrome 37 (OMIM:619185, 1/5)
- FOXP2: 7q31 microdeletion syndrome (ORPHA:251061, occasional); Isolated childhood apraxia of speech (ORPHA:209908, very rare)
- MSTO1: Mitochondrial myopathy-cerebellar ataxia-pigmentary retinopathy syndrome (ORPHA:502423, occasional)
- PIGO: Hyperphosphatasia-intellectual disability syndrome (ORPHA:247262, occasional)
- SH2B1: Proximal 16p11.2 microdeletion syndrome (ORPHA:261197, very frequent); Distal 16p11.2 microdeletion syndrome (ORPHA:261222, frequent)
- PPP2CA: Houge-Janssens syndrome 3 (OMIM:618354, 5/16)
- CRB1: Leber congenital amaurosis (ORPHA:65, occasional)
- OTUD6B: intellectual developmental disorder with dysmorphic facies, seizures, and distal limb anomalies (OMIM:617452, 3/12); Early-onset seizures-distal limb anomalies-facial dysmorphism-global developmental delay syndrome (ORPHA:505237, occasional)
- MECP2: Atypical Rett syndrome (ORPHA:3095, very frequent); Rett syndrome (OMIM:312750); X-linked intellectual disability-psychosis-macroorchidism syndrome (OMIM:300055, 1/5); 1 more
- FOXP1: FOXP1 Syndrome (ORPHA:391372, frequent); intellectual disability-severe speech delay-mild dysmorphism syndrome (OMIM:613670, 1/3)
- TSC2 (TSC complex subunit 2): Tuberous sclerosis complex (ORPHA:805, frequent)
- KCNJ13 (potassium inwardly rectifying channel subfamily J member 13): Leber congenital amaurosis (ORPHA:65, occasional)
- TLK2: intellectual developmental disorder, autosomal dominant 57 (OMIM:618050)
- LSS: alopecia-intellectual disability syndrome 4 (OMIM:618840)
- WDR83OS: neurodevelopmental disorder with variable familial hypercholanemia (OMIM:621016, 2/9)
- IQCB1: Leber congenital amaurosis (ORPHA:65, occasional)
- MTOR: Macrocephaly-intellectual disability-neurodevelopmental disorder-small thorax syndrome (ORPHA:457485, occasional)
- ELFN1: Dursun-Ozgul neurodevelopmental syndrome (OMIM:621344, 5/9)
- AIPL1: Leber congenital amaurosis (ORPHA:65, occasional)
- DPYD: Dihydropyrimidine dehydrogenase deficiency (ORPHA:1675, occasional); 1p21.3 microdeletion syndrome (ORPHA:293948, frequent)
- CARS2: Combined oxidative phosphorylation defect type 27 (ORPHA:477774, occasional)
- IARS1: Growth delay-intellectual disability-hepatopathy syndrome (ORPHA:541423, occasional)
- STAG1: STAG1-related intellectual disability-facial dysmorphism-gastroesophageal reflux syndrome (ORPHA:502434, frequent); intellectual developmental disorder, autosomal dominant 47 (OMIM:617635, 7/17)
- ZMYM2: neurodevelopmental-craniofacial syndrome with variable renal and cardiac abnormalities (OMIM:619522, 5/19)
- SLC2A1: Epilepsy with myoclonic-atonic seizures (ORPHA:1942, occasional)
- GRIA1: intellectual developmental disorder, autosomal dominant 67 (OMIM:619927, 5/8)
- TET3: Beck-Fahrner syndrome (OMIM:618798, 5/6)
- FLVCR1: neurodevelopmental disorder with microcephaly, absent speech, and hypotonia (OMIM:621060, 2/2)
- PRKAR1B: Marbach-Schaaf neurodevelopmental syndrome (OMIM:619680, 6/6)
- SLC6A1: Epilepsy with myoclonic-atonic seizures (ORPHA:1942, occasional); Proximal 3p25.3 microdeletion syndrome (ORPHA:435638, occasional); epilepsy with myoclonic atonic seizures (OMIM:616421, 7/10)
- KMT2D: Kabuki syndrome (ORPHA:2322, occasional)
- CTNNB1: Intellectual disability-eye abnormalities-microcephaly-peripheral spasticity syndrome (ORPHA:404473, occasional); severe intellectual disability-progressive spastic diplegia syndrome (OMIM:615075, 1/4)
- SYNGAP1: Epilepsy with myoclonic-atonic seizures (ORPHA:1942, occasional); intellectual developmental disorder, autosomal dominant 5 (OMIM:612621, 1/3); SYNGAP1-related developmental and epileptic encephalopathy (ORPHA:544254, frequent)
- AUTS2: Autism spectrum disorder due to AUTS2 deficiency (ORPHA:352490, frequent); autism spectrum disorder due to AUTS2 deficiency (OMIM:615834, 10/24)
- GRIA3: X-linked intellectual disability due to GRIA3 mutations (ORPHA:364028, occasional); syndromic X-linked intellectual disability 94 (OMIM:300699, 2/3)
- OTUD5: multiple congenital anomalies-neurodevelopmental syndrome, X-linked (OMIM:301056, 2/10)
- TUBG1: 15q11.2 microdeletion syndrome (ORPHA:261183, occasional)
- CACNA1A: Lennox-Gastaut syndrome (ORPHA:2382, frequent)
- MEIS2: cardiac malformation, cleft lip/palate, microcephaly, and digital anomalies (OMIM:600987, 1/1)
- BCL11A: Dias-Logan syndrome (OMIM:617101, 3/10); 2p15p16.1 microdeletion syndrome (ORPHA:261349, frequent)
- KDM6A: Kabuki syndrome (ORPHA:2322, occasional)
- PHACTR1: developmental and epileptic encephalopathy, 70 (OMIM:618298, 1/2)
- ZNFX1: immunodeficiency 91 and hyperinflammation (OMIM:619644, 2/15)
- AP1S2: Fried syndrome (ORPHA:85335, frequent)
- RPGRIP1L: COACH Syndrome 3 (OMIM:619113, 1/2)
- BICRA (BRD4 interacting chromatin remodeling complex associated protein): Coffin-Siris syndrome 12 (OMIM:619325, 5/12)
- SIN3B: SIN3-related intellectual disability syndrome due to a point mutation (ORPHA:500166, frequent)
- CDKL5: Early infantile developmental and epileptic encephalopathy (ORPHA:1934, occasional); Atypical Rett syndrome (ORPHA:3095, very frequent); CDKL5-deficiency disorder (ORPHA:505652, frequent)
- OCA2: Angelman syndrome due to maternal 15q11q13 deletion (ORPHA:98794, frequent); Prader-Willi syndrome due to maternal uniparental disomy of chromosome 15 (ORPHA:98754, frequent); Prader-Willi syndrome due to paternal deletion of 15q11q13 type 2 (ORPHA:177904, frequent); 1 more
- WARS1: neurodevelopmental disorder with microcephaly and speech delay, with or without brain abnormalities (OMIM:620317, 2/4)
- GABRG2: Genetic epilepsy with febrile seizure plus (ORPHA:36387, very rare); Dravet syndrome (ORPHA:33069, frequent)
- USP45: Leber congenital amaurosis (ORPHA:65, occasional)
- FBLN5: Autosomal dominant cutis laxa (ORPHA:90348, very rare)
- ADNP: Helsmoortel-Van der Aa syndrome (ORPHA:404448, very frequent); ADNP-related multiple congenital anomalies - intellectual disability - autism spectrum disorder (OMIM:615873, 3/10)
- MYT1L: MYT1L-related developmental delay-intellectual disability-obesity syndrome (ORPHA:647799, very frequent); intellectual developmental disorder, autosomal dominant 39 (OMIM:616521, 3/9)
- DPF2 (double PHD fingers 2): Coffin-Siris syndrome (ORPHA:1465, occasional)
- RAB3A: Spinocerebellar ataxia 52 (OMIM:621535, 3/3)
- CUL3: neurodevelopmental disorder with or without autism or seizures (OMIM:619239, 1/1)
- SRY: 45,X/46,XY mixed gonadal dysgenesis (ORPHA:1772, occasional)
- TMEM138: Joubert syndrome with oculorenal defect (ORPHA:2318, frequent)
- CELF2: developmental and epileptic encephalopathy 97 (OMIM:619561, 4/5)
- TNPO2: intellectual developmental disorder with hypotonia, impaired speech, and dysmorphic facies (OMIM:619556)
- PNKP: Early infantile developmental and epileptic encephalopathy (ORPHA:1934, occasional)
- TBL1XR1: intellectual developmental disorder, autosomal dominant 41 (OMIM:616944, 1/1)
- MFSD2A: microcephaly 15, primary, autosomal recessive (OMIM:616486, 2/3)
- USP9X: intellectual developmental disorder, X-linked 99 (OMIM:300919, 1/5)
- TM2D3: neurocardiorenal malformation syndrome (OMIM:621379, 2/4)
- TANC2: intellectual developmental disorder with autistic features and language delay, with or without seizures (OMIM:618906, 15/20)
- PIGY (phosphatidylinositol glycan anchor biosynthesis class Y): Hyperphosphatasia-intellectual disability syndrome (ORPHA:247262, occasional)
- MED16: Guillouet-Gordon syndrome (OMIM:621220, 2/2)
- ZIC1: structural brain anomalies with impaired intellectual development and craniosynostosis (OMIM:618736, 2/9)
- RPGRIP1 (RPGR interacting protein 1): Leber congenital amaurosis (ORPHA:65, occasional)
- ATG7: spinocerebellar ataxia, autosomal recessive 31 (OMIM:619422, 1/12)
- EFL1: Shwachman-Diamond syndrome (ORPHA:811, occasional)
- MAP1B: periventricular nodular heterotopia 9 (OMIM:618918, 4/15)
- PPM1D: intellectual developmental disorder with gastrointestinal difficulties and high pain threshold (OMIM:617450, 4/14)
- RAC1 (Rac family small GTPase 1): intellectual developmental disorder, autosomal dominant 48 (OMIM:617751, 1/7)
- PCGF2: turnpenny-fry syndrome (OMIM:618371)
- PRORP: combined oxidative phosphorylation deficiency 54 (OMIM:619737, 1/8)
- SMARCB1: Coffin-Siris syndrome (ORPHA:1465, occasional)
- WDR26: Intellectual disability-seizures-abnormal gait-facial dysmorphism syndrome (ORPHA:513456, occasional)
- NIPA2: 15q11.2 microdeletion syndrome (ORPHA:261183, occasional)
- LGI1: Early infantile developmental and epileptic encephalopathy (ORPHA:1934, occasional)

Genes in whose patients this phenotype was looked for and not seen (1):
- GUK1 : mitochondrial DNA depletion syndrome-21 (OMIM:621071, 0/3)

Further genes annotated to more specific terms (204):
PAK2, MKRN3-AS1, PROKR2, TRAK1, FLG, DOT1L, IFT27, RPL10, BBS9, FGF12, ARVCF, SMAD4, GUK1, WSB2, RNU6ATAC, BBS10, HIRA, EIF4A2, AMOTL1, SLC1A2, BBS5, GRIN2D, AQP4, ASCC3, PPP3CA,
BBS12, METTL27, WDPCP, GJA8, FBXO28, ATRX, FTCD, DHDDS, COMT, SKI, IFT74, AARS1, GJA5, SEMA3E, PARS2, NHS, GTF2IRD2, SLC38A3, ATP1A2, KCNB1, FGFR1, CASZ1, YWHAG, ALG14, PWRN1,
RFC2, PRDM16, GNB1, RAI1, CEP19, ANKRD11, VPS37D, TRIM32, UBE4B, RREB1, REV3L, SHANK3, SOX3, EIF4H, JMJD1C, FMR1, HNF1B, BAZ1B, H4C5, CCT3, PWAR1, ACADSB, CDK13, ALDH5A1, GLRA2,
HSPG2, KICS2, NAGA, SCLT1, HDAC8, DICER1, HESX1, BBS1, BBIP1, AP3B2, MAP2K1, CHD7, SDCCAG8, ARCN1, CACNA2D1, BBS7, SCAPER, CLTC, ARNT2, TBCK, DPYS, BRAF, GP1BB, CACNA1B, SOX2,
CHRNA7, BBS2, CFAP418, NPHP1, ARL6, MDGA2, SNORD116-1, UFD1, DOCK7, GAMT, MAOA, ITPR3, STS, KMT2A, GTF2IRD1, MKS1, FRYL, BRD4, KDM5C, DHCR7, MKRN3, LZTFL1, FTSJ1, SLC9A6, SMC3,
ALG13, CYFIP2, GPRC5B, UPB1, CHD8, FLCN, ADSL, UBA5, CACNA1C, IL1RAPL1, PDPN, SNHG14, SOX17, CLIP2, NLGN3, ABCB7, FKBP6, CDK19, SNORD115-1, KRAS, STX1A, NSUN2, NDP, MAP2K2, RPL17,
TMEM270, GTF2I, PTCHD1, PLXND1, LUZP1, NPAP1, KCNA2, HECTD4, IKZF2, MMP23B, NCF1, DALRD3, MKKS, MED12, BUD23, TBX1, RAD21, DHTKD1, NECAP1, NONO, TTC8, IFT172, PRKCZ, LHX1, LIMK1,
NAA20, GABRA5, NSUN6, NFIB, TMLHE, BBS4, DPAGT1, TBL2, MAU2, SYNJ1, KCNAB2, SATB1, FOXG1, ZFX, MLC1, DNAJC30, ALAD, GABRB2, GATM, PIGA, SLC13A5, UFSP2, MOCS3, SZT2, ERI1,
SEC24C, ZBTB20, CYP27A1, ATP6V1A
